GO term: COPII-coated vesicle budding
Species: Xenopus tropicalis
Database: Gene Ontology annotations
Description: The evagination of an endoplasmic reticulum membrane, resulting in formation of a COPII-coated vesicle.
Identifier: GO:0090114
Parent terms: is a vesicle budding from membrane; part of endoplasmic reticulum to Golgi vesicle-mediated transport
Child terms with annotated genes: COPII vesicle coat assembly (6); COPII-coated vesicle cargo loading (9)
Aspect: biological process
Evidence codes: IBA biological aspect of ancestor; IEA electronic annotation

Genes annotated directly (3):
- sec13 (SEC13 homolog, nuclear pore and COPII coat complex component): involved in, IBA
- sec23b (Sec23 homolog B, COPII coat complex component): acts upstream of or within, IEA
- sec23a (Sec23 homolog A, COPII coat complex component): acts upstream of or within, IEA

Further genes annotated to more specific terms (13):
cul3 LOC100491292 pef1 preb sar1a sar1b sec24a sec24b sec24c sec24d sec31a sec31b tfg
